# hsa-miR-3682-3p

Organism: Homo sapiens
Source: Harmonizome dataset TargetScan Predicted Conserved microRNA Targets
Set type: microRNA
Association: target gene-microRNA associations predicted using conserved miRNA seed sequences
Measurement: association by computational motif search

Genes (133):
- DSG2 (desmoglein 2)
- SCAI (suppressor of cancer cell invasion)
- MRTFB (myocardin related transcription factor B)
- WFDC8 (WAP four-disulfide core domain 8)
- PPM1A (protein phosphatase, Mg2+/Mn2+ dependent 1A)
- ARMCX2 (armadillo repeat containing X-linked 2)
- PROS1 (protein S)
- CRACDL (CRACD like)
- ARMCX3 (armadillo repeat containing X-linked 3)
- UQCC6 (ubiquinol-cytochrome c reductase complex assembly factor 6)
- DRAM2 (DNA damage regulated autophagy modulator 2)
- EPC2 (enhancer of polycomb 2)
- PABPC5 (poly(A) binding protein cytoplasmic 5)
- SLC35A3 (solute carrier family 35 member A3)
- FXR1 (FMR1 autosomal homolog 1)
- SMC2 (structural maintenance of chromosomes 2)
- ARMCX6 (armadillo repeat containing X-linked 6)
- TRIM9 (tripartite motif containing 9)
- DPH5 (diphthamide biosynthesis 5)
- GPR173 (G protein-coupled receptor 173)
- ACSL6 (acyl-CoA synthetase long chain family member 6)
- TRDMT1 (tRNA aspartic acid methyltransferase 1)
- FZD3 (frizzled class receptor 3)
- DDX46 (DEAD-box helicase 46)
- HNRNPD (heterogeneous nuclear ribonucleoprotein D)
- TNS3 (tensin 3)
- DOP1B (DOP1 leucine zipper like protein B)
- PDK4 (pyruvate dehydrogenase kinase 4)
- ETV3 (ETS variant transcription factor 3)
- SNRPB2 (small nuclear ribonucleoprotein polypeptide B2)
- RBM22 (RNA binding motif protein 22)
- FBXW2 (F-box and WD repeat domain containing 2)
- RUFY3 (RUN and FYVE domain containing 3)
- IQSEC1 (IQ motif and Sec7 domain ArfGEF 1)
- TMEM237 (transmembrane protein 237)
- NXPH1 (neurexophilin 1)
- EDAR (ectodysplasin A receptor)
- ODF2 (outer dense fiber of sperm tails 2)
- PLXNA4 (plexin A4)
- FLT1 (fms related receptor tyrosine kinase 1)
- YLPM1 (YLP motif containing 1)
- SP1 (Sp1 transcription factor)
- FAM135A (family with sequence similarity 135 member A)
- PCBP2 (poly(rC) binding protein 2)
- STXBP1 (syntaxin binding protein 1)
- ATP11C (ATPase phospholipid transporting 11C (ATP11C blood group))
- KL (klotho)
- GALNT7 (polypeptide N-acetylgalactosaminyltransferase 7)
- PCBP1 (poly(rC) binding protein 1)
- AKAP5 (A-kinase anchoring protein 5)
- CYYR1 (cysteine and tyrosine rich 1)
- KIF3B (kinesin family member 3B)
- UBE2E3 (ubiquitin conjugating enzyme E2 E3)
- SLC17A5 (solute carrier family 17 member 5)
- SINHCAF (SIN3-HDAC complex associated factor)
- ZNF292 (zinc finger protein 292)
- DCUN1D3 (defective in cullin neddylation 1 domain containing 3)
- CACNA1A (calcium voltage-gated channel subunit alpha1 A)
- EFNB1 (ephrin B1)
- GOLM2 (golgi membrane protein 2)
- NCBP1 (nuclear cap binding protein subunit 1)
- KPNA4 (karyopherin subunit alpha 4)
- C5orf24 (chromosome 5 open reading frame 24)
- GATA4 (GATA binding protein 4)
- NMT2 (N-myristoyltransferase 2)
- OLIG2 (oligodendrocyte transcription factor 2)
- MEGF9 (multiple EGF like domains 9)
- MKRN2 (makorin ring finger protein 2)
- STARD13 (StAR related lipid transfer domain containing 13)
- MBTPS2 (membrane bound transcription factor peptidase, site 2)
- ATP11A (ATPase phospholipid transporting 11A)
- ARHGAP24 (Rho GTPase activating protein 24)
- RHEB (Ras homolog, mTORC1 binding)
- FYRD1 (FYRN and FYRC domains INO80 complex interactor 1)
- NCKAP1L (NCK associated protein 1 like)
- FAM229B (family with sequence similarity 229 member B)
- CCSER1 (coiled-coil serine rich protein 1)
- ZNF654 (zinc finger protein 654)
- PLCL1 (phospholipase C like 1 (inactive))
- XPO1 (exportin 1)
- SHISA9 (shisa family member 9)
- SH2D2A (SH2 domain containing 2A)
- HAPSTR1 (HUWE1 associated protein modifying stress responses)
- NDEL1 (nudE neurodevelopment protein 1 like 1)
- DBT (dihydrolipoamide branched chain transacylase E2)
- MKNK1 (MAPK interacting serine/threonine kinase 1)
- SLC24A2 (solute carrier family 24 member 2)
- TENT5D (terminal nucleotidyltransferase 5D)
- C11orf58 (chromosome 11 open reading frame 58)
- BCL2 (BCL2 apoptosis regulator)
- SP7 (Sp7 transcription factor)
- ZNF652 (zinc finger protein 652)
- VAPA (VAMP associated protein A)
- CACNA1B (calcium voltage-gated channel subunit alpha1 B)
- RALGAPA2 (Ral GTPase activating protein catalytic subunit alpha 2)
- NLN (neurolysin)
- NSD2 (nuclear receptor binding SET domain protein 2)
- TCF4 (transcription factor 4)
- AMOT (angiomotin)
- MBD2 (methyl-CpG binding domain protein 2)
- PTP4A1 (protein tyrosine phosphatase 4A1)
- RBBP5 (RB binding protein 5, histone lysine methyltransferase complex subunit)
- LAMA4 (laminin subunit alpha 4)
- BCL11A (BCL11 transcription factor A)
- SVIP (small VCP interacting protein)
- RBM41 (RNA binding motif protein 41)
- IPPK (inositol-pentakisphosphate 2-kinase)
- LPP (LIM domain containing preferred translocation partner in lipoma)
- LRRC8B (leucine rich repeat containing 8 VRAC subunit B)
- QTMAN (queuosine-tRNA mannosyltransferase)
- STK24 (serine/threonine kinase 24)
- SYNCRIP (synaptotagmin binding cytoplasmic RNA interacting protein)
- SLC2A13 (solute carrier family 2 member 13)
- HNRNPU (heterogeneous nuclear ribonucleoprotein U)
- DNMT3B (DNA methyltransferase 3 beta)
- PEG10 (paternally expressed 10)
- ACVR1C (activin A receptor type 1C)
- UBE2W (ubiquitin conjugating enzyme E2 W)
- SH3PXD2A (SH3 and PX domains 2A)
- FOXK2 (forkhead box K2)
- CNR1 (cannabinoid receptor 1)
- ZNF365 (zinc finger protein 365)
- STRN (striatin)
- EIF4E3 (eukaryotic translation initiation factor 4E family member 3)
- MCTP2 (multiple C2 and transmembrane domain containing 2)
- ZBTB47 (zinc finger and BTB domain containing 47)
- SEPSECS (Sep (O-phosphoserine) tRNA:Sec (selenocysteine) tRNA synthase)
- PURA (purine rich element binding protein A)
- MED29 (mediator complex subunit 29)
- CLYBL (citramalyl-CoA lyase)
- PGAP1 (post-GPI attachment to proteins inositol deacylase 1)
- ADCY1 (adenylate cyclase 1)
- HLCS (holocarboxylase synthetase)

Link: http://www.targetscan.org/cgi-bin/targetscan/vert_70/targetscan.cgi?mirg=hsa-miR-3682-3p
